Organism: Drosophila melanogaster
Source: Gene Ontology annotations
Aspect: molecular function
Evidence codes: IDA direct assay

Genes annotated directly (1):
- hep (hemipterous): enables, IDA (has input bsk; part of JNK cascade) PMID:8946915

GO term: JUN kinase kinase activity
Catalysis of the phosphorylation of tyrosine and threonine residues in a c-Jun NH2-terminal kinase (JNK), a member of a subgroup of mitogen-activated protein kinases (MAPKs), which signal in response to cytokines and exposure to environmental stress. JUN kinase kinase (JNKK) is a dual-specificity protein kinase kinase and requires activation by a serine/threonine kinase JUN kinase kinase kinase.
Identifier: GO:0008545
Synonyms: JNKK
Parent terms: is a MAP kinase kinase activity
